Structure: gon_herm_prsh_P
Species: Caenorhabditis elegans
Database: WormBase anatomy annotations
Description: Posterior epithelial sheaths of proximal arms, have muscle fibers
Identifier: WBbt:0004468
Parent terms: is a gon herm prsh P

Genes expressed here (1):
- lin-12 (lin-12/Notch intracellular domain): WBPaper00002277
